positive regulation of lymphangiogenesis (GO:1901492)
Mus musculus, miEAA, GO Annotations indirect mature

microRNAs (20):
- mmu-miR-150-5p
- mmu-miR-466f-3p
- mmu-miR-126a-3p
- mmu-miR-16-5p
- mmu-miR-93-5p
- mmu-miR-499-5p
- mmu-miR-362-3p
- mmu-miR-539-3p
- mmu-miR-29b-3p
- mmu-miR-381-3p
- mmu-miR-340-5p
- mmu-miR-17-5p
- mmu-miR-17-3p
- mmu-miR-146a-5p
- mmu-miR-329-3p
- mmu-miR-106a-5p
- mmu-miR-15a-5p
- mmu-miR-466i-3p
- mmu-miR-20b-5p
- mmu-miR-20a-5p
